Cytostome
Homo sapiens, Enrichr library Jensen COMPARTMENTS

Set type: proteins located in a subcellular compartment
Resource: http://compartments.jensenlab.org/

Genes (21):
18S, ALB, ALPP, AP1M2, AP2M1, CA14, FBL, FLOT1, GULP1, HEXA, HHEX, IGF2R, LAMP2, NDUFAF3, NOTCH1, PALLD, RAB7A, SNAR-F, TF, TNFRSF10C, TRIM33
